mir1282
Homo sapiens, Harmonizome dataset GeneRIF Biological Term Annotations

microRNA 1282. microRNAs (miRNAs) are short (20-24 nt) non-coding RNAs that are involved in post-transcriptional regulation of gene expression in multicellular organisms by affecting both the stability and translation of mRNAs. miRNAs are transcribed by RNA polymerase II as part of capped and polyadenylated primary transcripts (pri-miRNAs) that can be either protein-coding or non-coding. The primary transcript is cleaved by the Drosha ribonuclease III enzyme to produce an approximately 70-nt stem-loop precursor miRNA (pre-miRNA), which is further cleaved by the cytoplasmic Dicer ribonuclease to generate the mature miRNA and antisense miRNA star (miRNA*) products. The mature miRNA is incorporated into a RNA-induced silencing complex (RISC), which recognizes target mRNAs through imperfect base pairing with the miRNA and most commonly results in translational inhibition or destabilization of the target mRNA. The RefSeq represents the predicted microRNA stem-loop. [provided by RefSeq, Sep 2009] (NCBI Entrez Gene Database, 100302254)

Set type: biological term
Association: gene-biological term associations from literature-supported statements describing functions of genes
Measurement: association by literature curation

Genes (5):
- ABCA1 (ATP binding cassette subfamily A member 1)
- RXRA (retinoid X receptor alpha)
- ABCG1 (ATP binding cassette subfamily G member 1)
- TP53 (tumor protein p53)
- MIR128-2 (microRNA 128-2)
